# tbx4

Organism: Homo sapiens
Source: Harmonizome dataset GeneRIF Biological Term Annotations
Set type: biological term
Association: gene-biological term associations from literature-supported statements describing functions of genes
Measurement: association by literature curation

T-box 4. This gene is a member of a phylogenetically conserved family of genes that share a common DNA-binding domain, the T-box. T-box genes encode transcription factors involved in the regulation of developmental processes. This gene is the human homolog of mouse Tbx4, which is closely linked to Tbx2 on mouse chromosome 11. Similarly this gene, like TBX2, maps to human chromosome 17. Expression studies in mouse and chicken show that Tbx4 is expressed in developing hindlimb, but not in forelimb buds, suggesting a role for this gene in regulating limb development and specification of limb identity. [provided by RefSeq, Jul 2008] (NCBI Entrez Gene Database, 9496)

Genes (3):
- TBX4 (T-box transcription factor 4)
- TBX5 (T-box transcription factor 5)
- TBX2 (T-box transcription factor 2)
